PMC9538974-JCB 202111137 TableS3.xlsx-AD16 EX527 Up Genes GO BP-Unnamed 54
Homo sapiens, Enrichr library Rummagene signatures

Study: PMC9538974
Set type: gene sets mined from supplementary tables of open-access papers
Resource: https://rummagene.com/

Labelled up (18):
LPAR1, PLXND1, CD24, ABCA1, CLASP1, WDR1, TRIB3, GBA1, TRPM4, NEFL, MEGF8, ADCY9, THRB, DHCR24, GNAO1, BCR, LAMA1, SDC4
